Transferrin (TF)
Therapeutic Target Database, clinical trial target

Gene: TF
Synonyms: Siderophilin; Serotransferrin; PRO1400; Beta-1 metal-binding globulin
Class: Transferrin
Function: It is responsible for the transport of iron from sites of absorption and heme degradation to those of storage and utilization. Serum transferrin may also have a further role in stimulating cell proliferation. Transferrins are iron binding transport proteins which can bind two Fe(3+) ions in association with the binding of an anion, usually bicarbonate.

Drugs by highest clinical status
Phase 1: CALAA-01 (modulator)
Preclinical: EP-2167 (inducer)
